Organism: Danio rerio
Source: ZFIN single-gene phenotypes, by affected structure or process
Aspect: zebrafish anatomy

Genes whose perturbation gives this phenotype (1):
- gdf3 (growth differentiation factor 3): (absent) gdf3<fb20a/fb20a> ZDB-PUB-180802-10

Phenotype: cephalic mesoderm
Mesoderm part of the head.
Identifier: ZFA:0005867
Parent terms: is a mesoderm; part of head
